# metanephros (part 9 of 13)

Organism: Mus musculus
Source: Alliance of Genome Resources curated wild-type expression
Aspect: anatomical structure
Further genes annotated only to more specific terms: 915

Genes expressed here, continued:
- Nrp2: (TS23, RNA in situ) PMID:9331348
- Nrsn1: (TS28, knock-in reporter) PMID:24194600
- Nrtn: (TS18, western) PMID:10322636
- Nsd2: (TS22, RNA in situ) PMID:14681479
- Nsd3: (TS28, knock-in reporter) PMID:24194600
- Nsdhl (NAD(P) dependent steroid dehydrogenase-like): (TS28, northern) PMID:10369263
- Nsf: (TS28, knock-in reporter) PMID:24194600; (TS27, western) PMID:37113766
- Nsg1: (TS23, RNA in situ) PMID:28705898
- Nsmce3: (TS28, northern) PMID:11782285; (TS28, northern) PMID:14593116
- Nsmf: (TS28, northern) PMID:15018815
- Nsun5: (TS28, knock-in reporter) PMID:24194600
- Nsun7: (TS28, knock-in reporter) PMID:24194600
- Nt5c: (TS28, knock-in reporter) PMID:24194600
- Nt5c1b (5'-nucleotidase, cytosolic IB): (TS28, knock-in reporter) PMID:24194600
- Nt5c3: (TS28, northern) PMID:11180800
- Nt5dc3: (TS28, western) PMID:15827139
- Nt5e: (TS28, RT-PCR)
- Nt5m: (TS22, RNA in situ) PMID:14681479
- Ntan1: (TS22, RNA in situ) PMID:14681479; (TS28, RT-PCR)
- Ntaq1: (TS28, knock-in reporter) PMID:24194600
- Ntf3: (TS28, western) PMID:10491653; (TS22, RNA in situ) PMID:14681479
- Ntm (neurotrimin): (TS22, RNA in situ) PMID:14681479
- Ntn1: (TS22, knock-in reporter) PMID:40578544; (TS21, knock-in reporter) PMID:40578544
- Ntn4: (TS28, RT-PCR) PMID:11038171; (TS28, northern) PMID:10940631; 1 more
- Ntng2: (TS28, northern) PMID:11804778; (TS23, RNA in situ) PMID:21267068
- Ntrk2: (TS24, northern) PMID:8306895; (TS28, northern) PMID:2555172
- Ntrk3: (TS22, RNA in situ) PMID:14681479
- Nts: (TS23, RNA in situ)
- Nuak1: (TS26, RNA in situ); (TS23, RNA in situ) PMID:21267068
- Nub1: (TS28, knock-in reporter) PMID:24194600
- Nubp1: (TS28, northern) PMID:10486206
- Nubp2 (nucleotide binding protein 2): (TS28, northern) PMID:10486206
- Nudc (nudC nuclear distribution protein): (TS22, RNA in situ) PMID:14681479
- Nudt11: (TS23, RNA in situ) PMID:21267068
- Nudt13: (TS28, knock-in reporter) PMID:24194600
- Nudt14 (nudix hydrolase 14): (TS28, knock-in reporter) PMID:24194600
- Nudt16: (TS28, northern) PMID:21070968; (TS28, western) PMID:21070968
- Nudt19: (TS28, knock-in reporter) PMID:24194600; (TS28, RNA in situ); 1 more
- Nudt2: (TS22, RNA in situ) PMID:14681479
- Nudt21: (TS22, RNA in situ) PMID:14681479
- Nudt5 (nudix hydrolase 5): (TS28, knock-in reporter) PMID:24194600; (TS22, RNA in situ) PMID:14681479
- Nuf2: (TS22, RNA in situ) PMID:14681479; (TS20, RNA in situ)
- Numbl: (TS28, northern) PMID:9169836
- Nup133: (TS28, knock-in reporter) PMID:24194600
- Nup210: (TS26, northern) PMID:10469352; (TS27, northern) PMID:10469352; 5 more
- Nup37: (TS28, knock-in reporter) PMID:24194600
- Nup50 (nucleoporin 50): (TS28, western) PMID:10891500
- Nup62: (TS28, knock-in reporter) PMID:24194600
- Nupr1: (TS28, RT-PCR) PMID:16374777
- Nusap1: (TS28, RT-PCR) PMID:20807801; (TS21, RNA in situ) PMID:20807801; 2 more
- Nutf2: (TS23, RNA in situ) PMID:21267068; (TS28, knock-in reporter) PMID:24194600
- Nwd1: (TS28, western) PMID:30004576
- Nxf1: (TS28, RT-PCR) PMID:23675524
- Nxn: (TS28, northern) PMID:9119370; (TS28, knock-in reporter) PMID:24194600
- Nxph1: (TS23, RNA in situ) PMID:19000842
- Oas1d: (TS27, RT-PCR) PMID:17567914
- Oas2: (TS26, RT-PCR) PMID:40247090
- Oasl2: (TS26, RT-PCR) PMID:40247090
- Oat: (TS22, RNA in situ) PMID:14681479
- Oaz1: (TS28, RT-PCR)
- Ociad1: (TS28, RT-PCR) PMID:12889067
- Ocln (occludin): (TS26, RT-PCR) PMID:16520537; (TS20, RT-PCR) PMID:16520537; 5 more
- Ocrl: (TS28, RNase protection) PMID:9593760; (TS28, northern) PMID:9593760; 1 more
- Ocstamp: (TS28, knock-in reporter) PMID:24194600
- Odc1: (TS28, knock-in reporter) PMID:24194600; (TS22, RNA in situ) PMID:14681479
- Odf2: (TS28, RT-PCR) PMID:17078042
- Ofd1: (TS28, RNA in situ) PMID:11179005; (TS21, RNA in situ); 2 more
- Ogdh (oxoglutarate (alpha-ketoglutarate) dehydrogenase (lipoamide)): (TS28, RT-PCR) PMID:16901643; (TS22, RNA in situ) PMID:17626619; 1 more
- Ogfod3: (TS28, knock-in reporter) PMID:24194600
- Ogfr: (TS20, RNA in situ) PMID:15998744
- Ogn (osteoglycin): (TS28, knock-in reporter) PMID:24194600
- Ogt: (TS22, RNA in situ) PMID:14681479
- Oip5os1: (TS28, RT-PCR) PMID:29887379
- Olfm4: (TS28, northern) PMID:14962908
- Olfml3: (TS26, RNA in situ); (TS21, RNA in situ); 2 more
- Olr1: (TS28, RT-PCR) PMID:18474940
- Omp: (TS28, RT-PCR)
- Opa3: (TS28, western) PMID:21613372; (TS28, RT-PCR) PMID:21613372
- Ophn1: (TS24, RNA in situ) PMID:12932438
- Oplah: (TS28, knock-in reporter) PMID:24194600
- Optn: (TS26, RNA in situ); (TS22, RNA in situ) PMID:17953485; 3 more
- Orai1: (TS28, RT-PCR) PMID:27399837
- Orc2: (TS28, northern) PMID:8808289
- Orc5: (TS23, RNA in situ) PMID:21267068
- Os9: (TS22, RNA in situ) PMID:14681479
- Osbp: (TS28, RT-PCR) PMID:12215260
- Osbp2: (TS28, RT-PCR) PMID:12215260
- Osbpl10: (TS28, RT-PCR) PMID:12215260
- Osbpl11: (TS28, RT-PCR) PMID:12215260
- Osbpl1a (oxysterol binding protein-like 1A): (TS28, RT-PCR) PMID:12215260
- Osbpl2 (oxysterol binding protein-like 2): (TS28, RT-PCR) PMID:12215260
- Osbpl3: (TS28, RT-PCR) PMID:12215260
- Osbpl5: (TS28, RT-PCR) PMID:27399837; (TS28, RT-PCR) PMID:12102730; 1 more
- Osbpl6: (TS28, RT-PCR) PMID:12215260; (TS23, RNA in situ) PMID:21267068
- Osbpl7: (TS28, RT-PCR) PMID:12215260
- Osbpl8: (TS28, RT-PCR) PMID:27399837; (TS28, RT-PCR) PMID:12215260
- Osbpl9: (TS28, RT-PCR) PMID:12215260
- Osm (oncostatin M): (TS28, knock-in reporter) PMID:24194600
- Osmr: (TS28, RNA in situ) PMID:12049776; (TS27, RNA in situ) PMID:12049776
- Osr1: (TS23, RT-PCR) PMID:24003036
- Osr2 (odd-skipped related 2): (TS25, RNA in situ) PMID:23872338; (TS23, RNA in situ); 8 more
- Ostf1: (TS28, western) PMID:28936620; (TS27, knock-in reporter) PMID:28936620
- Ostm1: (TS28, northern) PMID:12627228; (TS28, RNA in situ) PMID:12627228
- Ostn (osteocrin): (TS28, RT-PCR) PMID:14523025
- Otop1: (TS28, RT-PCR) PMID:12651873
- Otp: (TS22, RNA in situ) PMID:14681479
- Otub1: (TS28, western) PMID:34793600; (TS28, knock-in reporter) PMID:24194600
- Otud4: (TS28, knock-in reporter) PMID:24194600
- Otud6b: (TS28, knock-in reporter) PMID:24194600
- Otulin: (TS28, western) PMID:27523608
- Otx2: (TS28, RT-PCR) PMID:15703187
- Ovol1: (TS28, knock-in reporter) PMID:24194600
- Oxgr1: (TS28, knock-in reporter) PMID:24194600
- Oxr1: (TS28, RT-PCR) PMID:26668325
- Oxsr1: (TS28, western) PMID:21907141
- Oxtr: (TS28, knock-in reporter) PMID:24194600
- P2rx4: (TS28, knock-in reporter) PMID:24194600
- P2rx7: (TS22, RT-PCR) PMID:21518438; (TS25, RT-PCR) PMID:21518438
- P2ry1: (TS28, RT-PCR)
- P3h1: (TS28, RT-PCR) PMID:19652424; (TS28, knock-in reporter) PMID:24194600; 1 more
- P3h2 (prolyl 3-hydroxylase 2): (TS28, RT-PCR) PMID:19652424; (TS23, RNA in situ) PMID:21267068; 2 more
- P3h3 (prolyl 3-hydroxylase 3): (TS23, RNA in situ) PMID:28705898; (TS28, RT-PCR) PMID:19652424; 1 more
- P3h4: (TS22, RNA in situ) PMID:14681479; (TS27, western) PMID:23959653
- P4ha1: (TS28, RT-PCR) PMID:41999892; (TS28, RT-PCR) PMID:31202927; 2 more
- P4ha2: (TS28, RT-PCR) PMID:41999892; (TS27, RT-PCR) PMID:41999892
- P4ha3: (TS28, RT-PCR) PMID:41999892; (TS27, RT-PCR) PMID:41999892
- P4hb: (TS28, knock-in reporter) PMID:24194600
- Pabpc1: (TS27, western) PMID:28653618; (TS27, RT-PCR) PMID:28653618; 5 more
- Pacsin2: (TS28, western) PMID:23235565; (TS28, knock-in reporter) PMID:24194600; 1 more
- Pafah1b1: (TS22, RNA in situ) PMID:14681479; (TS28, western) PMID:29404402
- Pafah1b2: (TS22, RNA in situ) PMID:14681479; (TS28, RT-PCR)
- Pafah1b3: (TS28, RT-PCR)
- Paics: (TS20, RNA in situ); (TS22, RNA in situ) PMID:14681479
- Pak1: (TS28, knock-in reporter) PMID:24194600
- Pak4: (TS22, RNA in situ) PMID:14681479
- Pak6: (TS28, northern) PMID:14517284
- Palb2: (TS28, knock-in reporter) PMID:24194600
- Palld: (TS28, RT-PCR) PMID:18924229
- Palm3: (TS23, RNA in situ) PMID:21267068
- Pam16 (presequence translocase-asssociated motor 16): (TS26, immunohistochemistry) PMID:12704206; (TS23, immunohistochemistry) PMID:12704206
- Pamr1: (TS26, RNA in situ)
- Pank1: (TS22, RNA in situ) PMID:14681479
- Pank3: (TS22, RNA in situ) PMID:14681479; (TS28, knock-in reporter) PMID:24194600
- Pank4 (pantothenate kinase 4): (TS22, RNA in situ) PMID:14681479
- Panx1 (pannexin 1): (TS23, RNA in situ) PMID:28705898; (TS28, RT-PCR) PMID:31202927
- Panx2 (pannexin 2): (TS28, RT-PCR) PMID:31202927
- Panx3: (TS28, RT-PCR) PMID:31202927
- Paox: (TS28, RT-PCR) PMID:12660232
- Papola: (TS22, RNA in situ) PMID:14681479
- Pappa (pregnancy-associated plasma protein A): (TS28, RT-PCR) PMID:21586553; (TS27, RT-PCR) PMID:14973274
- Pappa2: (TS28, RT-PCR) PMID:21586553
- Papss2: (TS20, RNA in situ); (TS22, RNA in situ) PMID:14681479; 1 more
- Paqr7: (TS28, RT-PCR) PMID:21574244; (TS28, RT-PCR) PMID:18769639; 1 more
- Paral1: (TS23, RNA in situ) PMID:21267068
- Pard3: (TS28, western) PMID:10934475; (TS28, knock-in reporter) PMID:24194600; 1 more
- Pard6a (par-6 family cell polarity regulator alpha): (TS28, knock-in reporter) PMID:24194600; (TS28, RT-PCR) PMID:15537664
- Parg: (TS28, knock-in reporter) PMID:24194600
- Parp1: (TS22, immunohistochemistry) PMID:24440154
- Parp11: (TS28, knock-in reporter) PMID:24194600
- Parp12: (TS28, knock-in reporter) PMID:24194600
- Parp16: (TS28, knock-in reporter) PMID:24194600
- Parp2: (TS28, northern) PMID:10364231
- Parp8: (TS23, RNA in situ) PMID:21267068; (TS28, knock-in reporter) PMID:24194600
- Parpbp: (TS28, knock-in reporter) PMID:24194600
- Parva: (TS28, RNA in situ); (TS28, northern) PMID:11171322; 1 more
- Pask: (TS26, northern) PMID:11688972; (TS28, northern) PMID:11688972
- Pate4: (TS28, knock-in reporter) PMID:24194600
- Patl1: (TS28, knock-in reporter) PMID:24194600
- Patz1 (POZ (BTB) and AT hook containing zinc finger 1): (TS20, RNA in situ) PMID:22886576; (TS23, RNA in situ) PMID:21267068; 3 more
- Pawr: (TS28, knock-in reporter) PMID:24194600
- Pax2: (TS22, RT-PCR) PMID:24440154; (TS28, northern) PMID:1977574; 38 more
- Pax3: (TS25, immunohistochemistry) PMID:18666806; (TS28, RT-PCR) PMID:18666806; 10 more
- Pax5: (TS26, western) PMID:10934015
- Pax6: (TS22, RNA in situ) PMID:17953485; (TS28, RT-PCR) PMID:15703187
- Pax7: (TS28, knock-in reporter) PMID:24194600
- Pax8: (TS27, nuclease S1) PMID:9205117; (TS28, RNA in situ); 12 more
- Paxbp1 (PAX3 and PAX7 binding protein 1): (TS22, RNA in situ) PMID:14681479; (TS22, RNA in situ) PMID:12466854; 1 more
- Pbk: (TS22, RNA in situ) PMID:14681479; (TS23, RNA in situ) PMID:21267068; 1 more
- Pbld1 (phenazine biosynthesis-like protein domain containing 1): (TS28, RT-PCR) PMID:21441919
- Pbrm1 (polybromo 1): (TS23, RT-PCR) PMID:32504627; (TS28, RT-PCR) PMID:32504627; 6 more
- Pbx1: (TS28, RT-PCR) PMID:11335119
- Pbx2: (TS28, RT-PCR) PMID:11335119; (TS21, RNA in situ)
- Pbx3: (TS28, RT-PCR) PMID:11335119; (TS24, RNA in situ) PMID:16434237; 2 more
- Pcbd1: (TS26, RNA in situ)
- Pcbp2 (poly(rC) binding protein 2): (TS28, RT-PCR) PMID:12951055
- Pcbp3: (TS22, RNA in situ) PMID:14681479; (TS28, RT-PCR) PMID:12466854
- Pcbp4: (TS23, RNA in situ) PMID:28705898
- Pcca: (TS22, RNA in situ) PMID:14681479
- Pccb: (TS28, knock-in reporter) PMID:24194600
- Pcdh1: (TS21, RNA in situ) PMID:18729229; (TS28, RT-PCR) PMID:18729229
- Pcdh15: (TS20, RNA in situ) PMID:11429292
- Pcdh17: (TS22, RNA in situ) PMID:14681479
- Pcdh18 (protocadherin 18): (TS28, northern) PMID:11716507; (TS28, knock-in reporter) PMID:24194600
- Pcdh19: (TS20, RNA in situ) PMID:16682261; (TS20, RNA in situ)
- Pcdh9: (TS21, immunohistochemistry) PMID:40650197
- Pcdha: (TS28, RT-PCR) PMID:19956686; (TS25, RT-PCR) PMID:19956686; 2 more
- Pcdhb15: (TS25, RT-PCR) PMID:19956686; (TS27, RT-PCR) PMID:19956686; 1 more
- Pcdhb22: (TS28, knock-in reporter) PMID:24194600
- Pcdhb6: (TS28, RT-PCR) PMID:19956686; (TS25, RT-PCR) PMID:19956686; 1 more
- Pcdhb8: (TS28, RT-PCR) PMID:19956686; (TS27, RT-PCR) PMID:19956686; 1 more
- Pcdhg: (TS27, RT-PCR) PMID:19956686; (TS25, RT-PCR) PMID:19956686; 2 more
- Pcdhga12: (TS27, RT-PCR) PMID:19956686; (TS25, RT-PCR) PMID:19956686; 1 more
- Pcdhga2: (TS28, RT-PCR) PMID:19956686; (TS27, RT-PCR) PMID:19956686; 1 more
- Pcdhga6: (TS25, RT-PCR) PMID:19956686; (TS27, RT-PCR) PMID:19956686; 1 more
- Pcgf1: (TS28, northern) PMID:11287196; (TS28, knock-in reporter) PMID:24194600; 1 more
- Pcgf2: (TS28, knock-in reporter) PMID:24194600
- Pcgf6: (TS28, western) PMID:12167161
- Pck1: (TS22, RNA in situ) PMID:14681479; (TS26, RNA in situ) PMID:32179912; 4 more
- Pck2: (TS22, RNA in situ) PMID:14681479
- Pclaf: (TS23, RNA in situ) PMID:28705898
- Pcna: (TS28, immunohistochemistry) PMID:22264791; (TS22, RT-PCR) PMID:28437249; 10 more
- Pcnt: (TS28, RT-PCR) PMID:12466854; (TS28, RT-PCR) PMID:8124707; 2 more
- Pcnx3: (TS28, knock-in reporter) PMID:24194600
- Pcolce: (TS23, RNA in situ) PMID:12393877
- Pcp4: (TS26, RNA in situ); (TS20, RT-PCR) PMID:22432025; 8 more
- Pcp4l1: (TS28, knock-in reporter) PMID:24194600
- Pcsk5: (TS28, knock-in reporter) PMID:24194600; (TS22, RNA in situ) PMID:16354705; 2 more
- Pcsk9: (TS20, RNA in situ); (TS23, RNA in situ); 3 more
- Pctp: (TS28, RNase protection) PMID:8645232
- Pcx: (TS22, RNA in situ) PMID:14681479; (TS28, knock-in reporter) PMID:24194600
- Pcyox1: (TS22, RNA in situ) PMID:14681479; (TS20, RNA in situ)
- Pcyt1a: (TS28, northern) PMID:12842190; (TS28, RT-PCR) PMID:12842190; 1 more
- Pcyt1b: (TS28, RT-PCR) PMID:15798219
- Pcyt2: (TS28, RT-PCR) PMID:24703999
- Pdcd10: (TS22, RNA in situ) PMID:16455310
- Pde11a (phosphodiesterase 11A): (TS28, immunohistochemistry) PMID:33127481; (TS27, immunohistochemistry) PMID:33127481
- Pde1a: (TS22, RNA in situ) PMID:14681479; (TS28, northern) PMID:9032278
- Pde1b: (TS28, RT-PCR); (TS22, RNA in situ) PMID:17953485; 1 more
- Pde1c: (TS28, RT-PCR)
- Pde2a: (TS22, RNA in situ) PMID:14681479
- Pde3a: (TS22, RNA in situ) PMID:14681479
- Pde3b: (TS22, RNA in situ) PMID:14681479; (TS28, knock-in reporter) PMID:24194600
- Pde4a: (TS22, RNA in situ) PMID:14681479
- Pde4b: (TS22, RNA in situ) PMID:14681479
- Pde4c (phosphodiesterase 4C, cAMP specific): (TS28, knock-in reporter) PMID:24194600
- Pde4d: (TS23, RT-PCR) PMID:24220334; (TS23, RNA in situ) PMID:24220334; 2 more
- Pde4dip: (TS28, knock-in reporter) PMID:24194600; (TS22, RNA in situ) PMID:14681479
- Pde5a: (TS22, RNA in situ) PMID:14681479
- Pde6d: (TS22, RNA in situ) PMID:14681479
- Pde7a: (TS22, RNA in situ) PMID:14681479; (TS28, RT-PCR) PMID:11027622
- Pde7b: (TS28, northern) PMID:10872825
- Pde8a: (TS28, knock-in reporter) PMID:24194600; (TS28, northern) PMID:9671792
- Pde8b: (TS22, RNA in situ) PMID:14681479; (TS26, RNA in situ); 1 more
- Pde9a: (TS22, RNA in situ) PMID:14681479; (TS23, RNA in situ) PMID:21267068; 1 more
- Pdgfa: (TS28, knock-in reporter) PMID:25166724; (TS28, RT-PCR); 4 more
- Pdgfc: (TS28, western) PMID:11744381; (TS24, immunohistochemistry) PMID:11744381; 1 more
- Pdgfra: (TS22, RNA in situ) PMID:14681479; (TS23, RNA in situ); 4 more
- Pdgfrb: (TS21, RT-PCR) PMID:16581055; (TS28, knock-in reporter) PMID:24194600
- Pdha1: (TS28, RT-PCR) PMID:7510589; (TS28, RNA in situ); 2 more
- Pdhb: (TS22, RNA in situ) PMID:14681479
- Pdhx: (TS22, RNA in situ) PMID:14681479; (TS28, northern) PMID:10568747
- Pdia3: (TS28, RT-PCR)
- Pdk1: (TS22, RNA in situ) PMID:14681479; (TS28, knock-in reporter) PMID:24194600
- Pdk3 (pyruvate dehydrogenase kinase, isoenzyme 3): (TS22, RNA in situ) PMID:14681479
- Pdk4 (pyruvate dehydrogenase kinase, isoenzyme 4): (TS28, knock-in reporter) PMID:24194600; (TS27, RT-PCR) PMID:22154759; 2 more
- Pdlim1: (TS28, RT-PCR) PMID:11596114
- Pdlim3: (TS23, RNA in situ)
- Pdlim5: (TS23, RNA in situ) PMID:21267068
- Pdlim7: (TS26, knock-in reporter) PMID:24278323
- Pdpk1: (TS28, northern) PMID:10075713; (TS28, western) PMID:10075713
- Pdpn (podoplanin): (TS28, knock-in reporter) PMID:24194600; (TS24, immunohistochemistry) PMID:31808745; 4 more
- Pds5a: (TS22, RNA in situ) PMID:14681479
- Pds5b: (TS28, RT-PCR) PMID:17652350; (TS22, RNA in situ) PMID:14681479
- Pdss2: (TS28, knock-in reporter) PMID:24194600
- Pdx1: (TS28, RT-PCR)
- Pdxk: (TS22, RNA in situ) PMID:14681479; (TS28, RT-PCR) PMID:12466854
- Pdzd8: (TS28, knock-in reporter) PMID:24194600
- Pdzk1: (TS27, RT-PCR) PMID:17567914; (TS26, RNA in situ) PMID:32179912; 1 more
- Pdzrn3: (TS28, northern) PMID:17576800
- Pecam1: (TS24, western) PMID:12095915; (TS28, RT-PCR) PMID:9915575; 12 more
- Peg10: (TS22, RT-PCR) PMID:15716091; (TS28, RT-PCR) PMID:15716091
- Peg3: (TS28, RT-PCR) PMID:8563758; (TS27, RT-PCR) PMID:8563758; 1 more
- Peli1: (TS28, knock-in reporter) PMID:24194600
- Pelo: (TS28, western) PMID:30707697
- Penk: (TS22, RNA in situ) PMID:14681479; (TS28, RT-PCR); 2 more
- Pepd: (TS28, RT-PCR); (TS28, RNA in situ); 2 more
- Per1: (TS28, RT-PCR) PMID:35149920; (TS23, RT-PCR) PMID:24003036
- Per2: (TS26, RT-PCR) PMID:20352049; (TS23, RNA in situ) PMID:21267068; 3 more
- Pes1: (TS28, knock-in reporter) PMID:24194600; (TS28, northern) PMID:11112348
- Pex14: (TS22, RNA in situ) PMID:14681479
- Pex6: (TS27, RT-PCR) PMID:17937387
- Pfdn5: (TS28, knock-in reporter) PMID:24194600
- Pfdn6: (TS28, RT-PCR) PMID:15112104; (TS28, knock-in reporter) PMID:24194600
- Pfkfb2: (TS22, RNA in situ) PMID:14681479
- Pfkfb4: (TS28, knock-in reporter) PMID:24194600
- Pfkl: (TS22, RNA in situ) PMID:12466854; (TS22, RNA in situ) PMID:17626619; 2 more
- Pfkm: (TS28, northern) PMID:15020257; (TS22, RNA in situ) PMID:17626619
- Pfkp: (TS22, RNA in situ) PMID:14681479; (TS22, RNA in situ) PMID:17626619
- Pfn1: (TS28, northern) PMID:7720072; (TS28, western) PMID:11274401
- Pfn2: (TS28, RT-PCR) PMID:11034907; (TS28, western) PMID:11274401
- Pfpl: (TS28, northern) PMID:10885754
- Pgam1: (TS22, RNA in situ) PMID:14681479; (TS22, RNA in situ) PMID:17626619; 1 more
- Pgam2: (TS22, RNA in situ) PMID:17626619; (TS22, RNA in situ) PMID:14681479
- Pgap1: (TS28, northern) PMID:19593386
- Pgap2: (TS24, knock-in reporter) PMID:31232685
- Pgd: (TS23, RNA in situ) PMID:21267068
- Pgf: (TS23, RNA in situ); (TS28, RT-PCR) PMID:29925004; 1 more
- Pgk1: (TS28, western) PMID:18228199; (TS22, RNA in situ) PMID:17626619; 4 more
- Pglyrp4: (TS28, RT-PCR) PMID:15177568
- Pgm2l1: (TS22, RNA in situ) PMID:14681479; (TS23, RNA in situ) PMID:28705898
- Pgm3: (TS28, northern) PMID:12051830
- Pgpep1: (TS23, RNA in situ) PMID:21267068
- Pgrmc1: (TS28, RNA in situ); (TS22, RNA in situ) PMID:14681479; 1 more
- Pgs1: (TS28, knock-in reporter) PMID:24194600
- Phaf1: (TS28, RT-PCR) PMID:15537664
- Phb2: (TS22, RNA in situ) PMID:14681479
- Phc1: (TS22, RNA in situ) PMID:14681479; (TS28, northern) PMID:9009205; 2 more
- Phc3: (TS28, knock-in reporter) PMID:24194600
- Phf10: (TS27, RT-PCR) PMID:32504627; (TS24, RT-PCR) PMID:32504627; 6 more
- Phf12: (TS28, northern) PMID:11390640
- Phf14: (TS28, northern) PMID:22730381
- Phf19: (TS27, RNA in situ)
- Phf2: (TS22, RNA in situ) PMID:14681479
- Phf6: (TS28, northern) PMID:17698420; (TS23, RNA in situ) PMID:17698420; 2 more
- Phgdh: (TS22, RNA in situ) PMID:14681479
- Phka2: (TS28, knock-in reporter) PMID:24194600
- Phkg2: (TS28, knock-in reporter) PMID:24194600
- Phlda1: (TS28, northern) PMID:10594239; (TS23, RNA in situ) PMID:21267068
- Phlda2: (TS28, northern) PMID:10594239; (TS21, RNA in situ); 2 more
- Phlda3: (TS22, RT-PCR) PMID:10594239; (TS22, northern) PMID:10594239; 3 more
- Phospho1: (TS28, RT-PCR) PMID:31202927
- Phpt1: (TS28, knock-in reporter) PMID:24194600
- Phtf1 (putative homeodomain transcription factor 1): (TS28, knock-in reporter) PMID:24194600
- Phyh (phytanoyl-CoA hydroxylase): (TS27, northern) PMID:10686344; (TS22, RNA in situ) PMID:14681479; 2 more
- Phyhip: (TS28, northern) PMID:10686344; (TS26, northern) PMID:10686344; 1 more
- Pi4k2a: (TS22, RNA in situ) PMID:14681479
- Pi4ka: (TS22, RNA in situ) PMID:14681479; (TS28, knock-in reporter) PMID:24194600
- Pias1: (TS28, RT-PCR) PMID:10854042
- Pias2: (TS21, RNA in situ) PMID:9256341
- Pias3: (TS28, RT-PCR) PMID:10854042
- Pias4: (TS28, RT-PCR) PMID:10854042
- Pibf1: (TS28, knock-in reporter) PMID:24194600
- Picalm: (TS26, RT-PCR) PMID:17425782
- Pid1: (TS23, RNA in situ); (TS21, RNA in situ)
- Pierce1: (TS28, RT-PCR) PMID:27305836
- Piezo1: (TS28, RT-PCR) PMID:24958852
- Pigf (phosphatidylinositol glycan anchor biosynthesis, class F): (TS22, RNA in situ) PMID:14681479
- Pigh: (TS28, knock-in reporter) PMID:24194600
- Pigm: (TS28, knock-in reporter) PMID:24194600
- Pigo: (TS28, knock-in reporter) PMID:24194600; (TS23, RNA in situ) PMID:21267068
- Pigp: (TS28, RT-PCR) PMID:12466854
- Pigq: (TS28, knock-in reporter) PMID:24194600; (TS22, RNA in situ) PMID:14681479
- Pigs: (TS22, RNA in situ) PMID:14681479
- Pigx: (TS22, RNA in situ) PMID:14681479
- Pik3cb: (TS28, northern) PMID:11919689
- Pik3ip1: (TS28, northern) PMID:17475214
- Pik3r1: (TS28, northern) PMID:7542745; (TS22, RNA in situ) PMID:14681479
- Pik3r2: (TS28, northern) PMID:7542745
- Pik3r3: (TS28, northern) PMID:7542745
- Pim1: (TS28, northern) PMID:15199164; (TS28, northern) PMID:9294606
- Pim2: (TS28, northern) PMID:9294606; (TS28, northern) PMID:15199164
- Pim3: (TS28, northern) PMID:15199164
- Pink1: (TS28, knock-in reporter) PMID:24194600
- Pip4k2a: (TS22, RNA in situ) PMID:14681479
- Pip4k2c: (TS28, knock-in reporter) PMID:24194600
- Pip5k1a: (TS22, RNA in situ) PMID:14681479
- Pip5k1c: (TS28, knock-in reporter) PMID:24194600
- Pipox: (TS22, RNA in situ) PMID:14681479; (TS28, RNA in situ); 1 more
- Pisd (phosphatidylserine decarboxylase): (TS22, RNA in situ) PMID:14681479
- Pithd1: (TS23, RNA in situ) PMID:21267068
- Pitpnc1: (TS28, RT-PCR) PMID:12562526
- Pitpnm1: (TS28, northern) PMID:9245688; (TS28, western) PMID:9245688
- Pitrm1: (TS23, RNA in situ) PMID:21267068; (TS28, RT-PCR) PMID:19877269
- Pitx2: (TS28, northern) PMID:9539779; (TS28, northern) PMID:9147650; 6 more
- Pitx3: (TS28, knock-in reporter) PMID:24194600
- Piwil2: (TS28, western) PMID:19345099
- Pja1: (TS20, RNA in situ); (TS28, northern) PMID:9393880
- Pkd1: (TS28, northern) PMID:9140045; (TS28, northern) PMID:12191969; 34 more
- Pkd2: (TS22, RT-PCR) PMID:33737325; (TS23, RT-PCR) PMID:33737325; 14 more
- Pkd2l2: (TS28, RT-PCR)
- Pkdcc: (TS23, RNA in situ) PMID:28705898; (TS28, northern) PMID:19097194
- Pkhd1 (polycystic kidney and hepatic disease 1): (TS28, western) PMID:18235088; (TS28, western) PMID:14983006; 9 more
- Pkia: (TS25, western) PMID:22641646; (TS27, western) PMID:22641646; 3 more
- Pkib: (TS27, RT-PCR) PMID:22641646
- Pkig: (TS27, RT-PCR) PMID:22641646
- Pklr: (TS22, RNA in situ) PMID:17626619; (TS22, RNA in situ) PMID:14681479
- Pkm: (TS28, western) PMID:36322626; (TS28, northern) PMID:9545585; 3 more
- Pkmyt1: (TS24, RNA in situ) PMID:15226823
- Pkn1: (TS28, knock-in reporter) PMID:24194600
- Pkn2: (TS28, northern) PMID:8910519
- Pkn3: (TS28, knock-in reporter) PMID:24194600
- Pknox1: (TS22, RNA in situ) PMID:12466854; (TS28, RT-PCR) PMID:12466854; 1 more
- Pknox2 (Pbx/knotted 1 homeobox 2): (TS28, northern) PMID:12412021
- Pkp1: (TS22, RT-PCR) PMID:27015268
- Pkp4: (TS28, knock-in reporter) PMID:24194600
- Pla2g12a (phospholipase A2, group XIIA): (TS22, RNA in situ) PMID:14681479; (TS28, RT-PCR) PMID:11278438
- Pla2g15: (TS22, RNA in situ) PMID:14681479; (TS28, RT-PCR) PMID:15537664
- Pla2g2c: (TS28, RT-PCR)
- Pla2g2d: (TS28, knock-in reporter) PMID:24194600
- Pla2g2e: (TS28, northern) PMID:10531313
- Pla2g2f: (TS26, RNA in situ); (TS22, RNA in situ) PMID:14681479; 1 more
- Pla2g4a: (TS26, RNA in situ); (TS22, RNA in situ) PMID:14681479
- Pla2g4b: (TS28, knock-in reporter) PMID:24194600; (TS22, RNA in situ) PMID:14681479
- Pla2g4e: (TS22, RNA in situ) PMID:14681479
- Pla2g5: (TS28, northern) PMID:10531313
- Pla2g7: (TS28, RT-PCR) PMID:19164599; (TS22, RNA in situ) PMID:14681479
- Plac1: (TS23, RT-PCR) PMID:24014101
- Plagl1: (TS21, RT-PCR) PMID:10936046; (TS21, RNA in situ) PMID:14745959; 4 more
- Plat: (TS28, RNA in situ); (TS28, knock-in reporter) PMID:24194600; 1 more
- Plau: (TS28, RNA in situ); (TS28, RNA in situ) PMID:8801257; 3 more
- Plcb1: (TS28, RT-PCR); (TS22, RNA in situ) PMID:14681479
- Plcb3: (TS22, RNA in situ) PMID:14681479
- Plcb4: (TS22, RNA in situ) PMID:14681479; (TS28, knock-in reporter) PMID:24194600
- Plcd1: (TS23, RNA in situ) PMID:21267068; (TS22, RNA in situ) PMID:14681479
- Plcd3: (TS22, RNA in situ) PMID:14681479
- Plce1: (TS28, RT-PCR) PMID:11146508
- Plcg1: (TS28, RT-PCR); (TS22, RNA in situ) PMID:14681479; 1 more
- Plcl2: (TS22, RNA in situ) PMID:14681479
- Pld1: (TS22, RNA in situ) PMID:14681479; (TS28, northern) PMID:9307024
- Pld2: (TS28, northern) PMID:9307024
- Pld3 (phospholipase D family member 3): (TS22, RNA in situ) PMID:14681479
- Plekha1: (TS26, RNA in situ); (TS28, RNA in situ)
- Plekha3: (TS28, knock-in reporter) PMID:24194600
- Plekha5: (TS26, RNA in situ); (TS23, RNA in situ) PMID:21267068
- Plekha8: (TS28, knock-in reporter) PMID:24194600
- Plekhg3: (TS23, RNA in situ) PMID:21267068
- Plet1: (TS28, RT-PCR) PMID:17302988; (TS28, RT-PCR) PMID:27914912; 3 more
- Plin3: (TS23, RNA in situ) PMID:21267068
- Plin4: (TS28, knock-in reporter) PMID:24194600
- Plk1: (TS22, RNA in situ) PMID:14681479; (TS28, western) PMID:21772266; 1 more
- Plk3: (TS28, RT-PCR) PMID:21574244
- Plk4 (polo like kinase 4): (TS28, RT-PCR)
- Plod1: (TS22, RNA in situ) PMID:14681479; (TS28, RT-PCR) PMID:11157981
- Plod2: (TS28, immunohistochemistry) PMID:16996725; (TS22, RNA in situ) PMID:14681479; 3 more
- Plp1: (TS21, immunohistochemistry) PMID:15139298
- Plpp1: (TS22, RNA in situ) PMID:14681479
- Plpp2: (TS22, RNA in situ) PMID:14681479
- Plpp3: (TS23, RNA in situ) PMID:21267068; (TS28, knock-in reporter) PMID:24194600; 1 more
- Plpp6: (TS28, knock-in reporter) PMID:24194600
- Plppr1: (TS28, RT-PCR) PMID:23506325
- Plppr4: (TS21, RNA in situ)
- Plrg1: (TS28, northern) PMID:19307306
- Pltp: (TS28, RT-PCR) PMID:15832314
- Plut: (TS28, RT-PCR) PMID:23040067
- Plvap: (TS28, northern) PMID:11401446
- Plxna1: (TS27, northern) PMID:8806667; (TS22, RNA in situ) PMID:15661641
- Plxna3: (TS22, RNA in situ) PMID:14681479
- Plxnb1: (TS22, RNA in situ) PMID:14681479; (TS22, RNA in situ) PMID:15661641
- Plxnb2: (TS22, RNA in situ) PMID:14681479; (TS22, RNA in situ) PMID:15661641
- Plxnd1: (TS28, northern) PMID:12412018; (TS22, RNA in situ) PMID:12412018
- Pmaip1: (TS21, RNA in situ)
- Pmch: (TS28, knock-in reporter) PMID:24194600
- Pmel: (TS22, RNA in situ) PMID:14681479
- Pmepa1: (TS28, knock-in reporter) PMID:24194600
- Pml: (TS28, northern) PMID:8563172; (TS28, RT-PCR)
- Pmpca: (TS20, RNA in situ)
- Pmpcb: (TS28, knock-in reporter) PMID:24194600
- Pms1: (TS28, knock-in reporter) PMID:24194600; (TS28, northern) PMID:9500552
- Pnck (pregnancy upregulated non-ubiquitously expressed CaM kinase): (TS22, RNA in situ) PMID:14681479; (TS22, RNA in situ) PMID:17953485
- Pnisr: (TS23, RNA in situ) PMID:21267068
- Pnma8a: (TS21, RNA in situ)
- Pnmt: (TS25, RT-PCR) PMID:12438097; (TS28, knock-in reporter) PMID:24194600
- Pnn: (TS21, immunohistochemistry) PMID:16427813; (TS24, immunohistochemistry) PMID:16427813; 4 more
- Pno1: (TS24, RNA in situ) PMID:23029399
- Pnoc: (TS28, RT-PCR)
- Pnp: (TS22, RNA in situ) PMID:14681479
- Pnpla6: (TS18, RNA in situ) PMID:10640712
- Pnpo: (TS22, RNA in situ) PMID:14681479
- Pnrc1: (TS22, RNA in situ) PMID:14681479
- Poc1a: (TS28, knock-in reporter) PMID:24194600
- Poc1b: (TS28, knock-in reporter) PMID:24194600
- Podn: (TS28, knock-in reporter) PMID:24194600
- Podxl: (TS26, immunohistochemistry) PMID:32891193; (TS28, northern) PMID:15661640; 5 more
- Pof1b: (TS28, RT-PCR) PMID:17123869; (TS24, RT-PCR) PMID:17123869
- Pofut2: (TS28, RT-PCR) PMID:12466854; (TS28, RT-PCR) PMID:20637190; 2 more
- Poglut1: (TS27, western) PMID:21490058; (TS28, western) PMID:21490058
- Poglut2: (TS25, RT-PCR) PMID:11167020
- Pola2: (TS22, RNA in situ) PMID:14681479; (TS28, knock-in reporter) PMID:24194600
- Pold1: (TS22, RNA in situ) PMID:14681479
- Pold2: (TS28, knock-in reporter) PMID:24194600
- Pold3: (TS22, RNA in situ) PMID:14681479
- Pold4: (TS22, RNA in situ) PMID:14681479
- Poldip2: (TS20, RNA in situ)
- Pole3: (TS22, RNA in situ) PMID:14681479
- Pole4 (polymerase (DNA-directed), epsilon 4 (p12 subunit)): (TS22, RNA in situ) PMID:14681479
- Polh: (TS28, northern) PMID:10871396
- Poli (polymerase (DNA directed), iota): (TS28, knock-in reporter) PMID:24194600
- Polk: (TS28, RT-PCR) PMID:11733032; (TS28, northern) PMID:12509270
- Polr1a: (TS28, knock-in reporter) PMID:24194600; (TS22, RNA in situ) PMID:14681479
- Polr1c: (TS22, RNA in situ) PMID:14681479
- Polr1d: (TS22, RNA in situ) PMID:14681479
- Polr1g: (TS28, knock-in reporter) PMID:24194600
- Polr2a: (TS22, RNA in situ) PMID:14681479
- Polr2b: (TS23, RNA in situ) PMID:21267068; (TS22, RNA in situ) PMID:14681479
- Polr2d: (TS22, RNA in situ) PMID:14681479
- Polr2g: (TS22, RNA in situ) PMID:14681479
- Polr2h (polymerase (RNA) II (DNA directed) polypeptide H): (TS22, RNA in situ) PMID:14681479; (TS28, knock-in reporter) PMID:24194600
- Polr2i: (TS22, RNA in situ) PMID:14681479
- Polr2j: (TS22, RNA in situ) PMID:14681479
- Polr2l: (TS22, RNA in situ) PMID:14681479
- Polr3e: (TS22, RNA in situ) PMID:14681479
- Polr3f: (TS22, RNA in situ) PMID:14681479
- Polr3h: (TS22, RNA in situ) PMID:14681479
- Pom121: (TS28, knock-in reporter) PMID:24194600
- Pomc: (TS25, immunohistochemistry) PMID:29316344
- Pomgnt1 (protein O-linked mannose beta 1,2-N-acetylglucosaminyltransferase): (TS28, RT-PCR) PMID:18490429
- Pomt1: (TS28, RT-PCR) PMID:18490429; (TS28, northern) PMID:15383666
- Pomt2: (TS28, northern) PMID:15383666; (TS28, RT-PCR) PMID:18490429
- Pon1: (TS28, RT-PCR) PMID:12840045
- Pon2: (TS28, knock-in reporter) PMID:24194600; (TS28, RT-PCR) PMID:12840045; 1 more
- Pon3: (TS28, RT-PCR); (TS28, RT-PCR) PMID:12840045
- Por: (TS26, RNA in situ); (TS28, RNA in situ); 2 more
- Porcn: (TS28, RT-PCR) PMID:10866835; (TS28, RNase protection) PMID:10866835
- Postn: (TS28, knock-in reporter) PMID:24194600
- Pot1a (protection of telomeres 1A): (TS20, RT-PCR) PMID:28437249; (TS22, RT-PCR) PMID:28437249; 6 more
- Pot1b: (TS27, RT-PCR) PMID:28437249; (TS28, RT-PCR) PMID:16839877; 6 more
- Pou2af1: (TS28, RT-PCR)
- Pou2f3: (TS28, knock-in reporter) PMID:24194600
- Pou3f1: (TS23, RNA in situ); (TS22, RNA in situ) PMID:14681479
- Pou3f3: (TS26, RNA in situ) PMID:41293966; (TS22, RNA in situ) PMID:14681479; 2 more
- Pou5f1: (TS28, northern) PMID:12787504; (TS27, RT-PCR) PMID:18765667; 2 more
- Pou6f1: (TS28, northern) PMID:8463278; (TS23, RNA in situ) PMID:21267068
- Ppa1: (TS22, RNA in situ) PMID:14681479; (TS23, RNA in situ) PMID:21267068

Identifier: EMAPA:17373
Parent terms: is a organ; part of urinary system
Child terms with annotated genes: metanephric mesenchyme (1186); primitive collecting duct (1344); renal pelvis (372); renal cortex (2616); nephrogenic interstitium (152); early nephron (1143); renal calyx (293); renal capsule (71); renal medulla (803); cap mesenchyme (1049); pretubular aggregate (84); renal vesicle (193); comma-shaped body (168); ureteric trunk (1131); nephrogenic zone (1502); s-shaped body (370); capillary loop renal corpuscle (172); renal tubule (779); developing vasculature of metanephros (23); collecting duct (1425); stage IV immature nephron (847); mature nephron (862); renal interstitium (1299); renal capillary (44); renal small blood vessel (97); metanephros epithelium (205); metanephros glomerular epithelium (2); nephron (1231); renal corpuscle (32); metanephros parietal epithelium (45); metanephros visceral epithelium (140); mesenchyme of metanephros (269); renal lymphatic (6)
